Organism: Rattus norvegicus
Source: miEAA, GO Annotations indirect mature

microRNAs (3):
rno-miR-542-3p, rno-miR-31a-5p, rno-miR-203a-3p

microRNA set: positive regulation of granulocyte macrophage colony-stimulating factor production (GO:0032725)
